# BIIB068

Organism: Homo sapiens
Source: Probes & Drugs

Targets (12):
- RIOK2 (RIO kinase 2): biochemical pActivity 5.62
- AAK1 (AP2 associated kinase 1): biochemical pActivity 6.37
- RIOK1 (RIO kinase 1): biochemical pActivity 5.92
- CD69 (CD69 molecule): biochemical pActivity 5.52
- BMP2K (BMP2 inducible kinase): biochemical pActivity 5.96
- JAK2 (Janus kinase 2): inhibitor; biochemical pActivity 6.34
- HRH2 (histamine receptor H2): biochemical pActivity 4.58
- MAP3K19 (mitogen-activated protein kinase kinase kinase 19): inhibitor; biochemical pActivity 6.89
- CDK7 (cyclin dependent kinase 7): biochemical pActivity 6.06
- CYP3A4 (cytochrome P450 family 3 subfamily A member 4): biochemical pActivity 4.3
- CDKL2 (cyclin dependent kinase like 2): biochemical pActivity 6.38
- BTK (Bruton tyrosine kinase): inhibitor; biochemical pActivity 9.26; cellular pActivity 7.2
